TRMT11 (Homo sapiens): relations recorded in curated interaction databases

TRMT11 interacts with AARS2 (BioGRID) [PMID 34079125]; AKR7A3 (BioGRID) [PMID 26186194, 33961781]; BCAR1 (BioGRID) [PMID 33001583]; CLPP (BioGRID) [PMID 32628020]; COX8A (BioGRID) [PMID 34079125]; CS (BioGRID) [PMID 34079125]; DCDC2 (IntAct) [PMID 32296183]; DNAJA2 (BioGRID) [PMID 33961781]; GALC (IntAct/BioGRID) [PMID 28514442, 33961781]; GATD3 (BioGRID) [PMID 32877691]; HSCB (IntAct/BioGRID) [PMID 28380382]; HSPD1 (IntAct/BioGRID) [PMID 29568061, 33961781]; HTR2C (BioGRID) [PMID 33961781]; LHX4 (IntAct/BioGRID) [PMID 32296183]; MAP1LC3B (BioGRID) [PMID 33545068]; MDH2 (BioGRID) [PMID 32877691]; MGST3 (IntAct) [PMID 29568061]; MRM1 (BioGRID) [PMID 29568061]; MRRF (BioGRID) [PMID 32877691]; MTRF1 (BioGRID) [PMID 32877691]; NARS1 (IntAct/BioGRID) [PMID 28514442, 33961781]; PDK1 (IntAct/BioGRID) [PMID 29568061]; PLAUR (BioGRID) [PMID 26186194, 33961781]; RAMP2 (BioGRID) [PMID 33961781]; RECQL4 (BioGRID) [PMID 29229926].
TRMT11 interacts with RHOG (BioGRID) [PMID 31871319]; RPL27A (IntAct/BioGRID) [PMID 30021884]; SLFN11 (BioGRID) [PMID 33536335]; SSX6P (BioGRID) [PMID 33961781]; TAF1 (BIND) [PMID 12808131]; TBRG4 (BioGRID) [PMID 32877691]; TOP3B (BioGRID) [PMID 35748872]; TP53 (BioGRID) [PMID 20308539]; TP63 (BioGRID) [PMID 20308539]; TP73 (BioGRID) [PMID 20308539]; TRIM67 (BioGRID) [PMID 36215168]; TRMT112 (IntAct/BioGRID) [PMID 28514442, 33961781, 34948388]; TRMT61B (IntAct/BioGRID) [PMID 29568061]; VTN (IntAct/BioGRID) [PMID 28514442]; WDR48 (IntAct/BioGRID) [PMID 19615732]; ZRANB1 (BioGRID) [PMID 35944360].
TRMT11 is affected by S-adenosyl-L-methionine zwitterion (IntAct) [PMID 14681455, 34948388].
TRMT11 is in a complex with TRMT112 (IntAct) [PMID 14681455, 34948388].